GO term: regulation of ER to Golgi vesicle-mediated transport
Species: Gallus gallus
Database: Gene Ontology annotations
Description: Any process that modulates the rate, frequency, or extent of ER to Golgi vesicle-mediated transport, the directed movement of substances from the endoplasmic reticulum (ER) to the Golgi, mediated by COP II vesicles. Small COP II coated vesicles form from the ER and then fuse directly with the cis-Golgi. Larger structures are transported along microtubules to the cis-Golgi.
Identifier: GO:0060628
Parent terms: is a regulation of intracellular transport; is a regulation of vesicle-mediated transport
Regulates: regulates endoplasmic reticulum to Golgi vesicle-mediated transport
Child terms with annotated genes: positive regulation of ER to Golgi vesicle-mediated transport (3)
Aspect: biological process
Evidence codes: IBA biological aspect of ancestor; IEA electronic annotation

Genes annotated directly (1):
- YIPF5 (Yip1 domain family member 5): involved in, IBA; IEA

Genes annotated directly: involved in, IEA (5):
- GAS1 (growth arrest specific 1)
- LRRK2 (leucine rich repeat kinase 2)
- RINT1 (RAD50 interactor 1)
- RNF139 (ring finger protein 139)
- SHISA5 (shisa family member 5)

Further genes annotated to more specific terms (3):
- SORL1 (sortilin related receptor 1)
- STX18 (syntaxin 18)
- TBC1D20 (TBC1 domain family member 20)
